NLK (Homo sapiens): relations recorded in curated interaction databases

NLK interacts with ASGR1 (IntAct/BioGRID) [PMID 18230642, 18624398]; ATXN1 (IntAct/BioGRID/HPRD) [PMID 16713569, 32814053]; BACH1 (IntAct/BioGRID) [PMID 23602568]; CCP110 (IntAct/BioGRID) [PMID 23602568]; CEP97 (IntAct/BioGRID) [PMID 23602568]; CNOT11 (IntAct/BioGRID) [PMID 23602568]; CNOT2 (IntAct/BioGRID) [PMID 23602568, 33961781]; CNOT3 (IntAct/BioGRID) [PMID 23602568]; CREBBP (BioGRID/HPRD) [PMID 14720327, 16055500]; CTNNB1 (BioGRID) [PMID 12556497]; CUL1 (BioGRID/HPRD) [PMID 18765672]; DAPK3 (IntAct) [PMID 21454679]; DCAF6 (BioGRID) [PMID 36688959]; ELAVL1 (BioGRID) [PMID 19322201]; FAM222A (IntAct/BioGRID) [PMID 23602568, 28514442, 33961781]; FAM222B (IntAct/BioGRID) [PMID 23602568, 33961781]; FBXW4 (BioGRID) [PMID 18765672]; FBXW5 (BioGRID) [PMID 18765672]; FOXO1 (BioGRID) [PMID 20874444]; FOXO3 (BioGRID) [PMID 20874444]; FOXO4 (BioGRID) [PMID 20874444]; FOXP3 (BioGRID) [PMID 30917315]; GRN (IntAct/BioGRID) [PMID 25416956, 25910212, 31515488]; HIPK2 (BioGRID/HPRD) [PMID 15082531]; HNRNPL (BioGRID) [PMID 28611215].
NLK interacts with HTT (IntAct/BioGRID) [PMID 32242231, 32814053]; ISCA1 (BioGRID) [PMID 33961781]; KPNB1 (IntAct/BioGRID) [PMID 23602568]; KRTAP10-1 (BioGRID) [PMID 32296183]; KRTAP10-3 (BioGRID) [PMID 25416956]; KRTAP4-2 (IntAct/BioGRID) [PMID 25416956]; KRTAP5-6 (IntAct/BioGRID) [PMID 25416956]; KRTAP5-9 (IntAct/BioGRID) [PMID 25416956]; LEF1 (BioGRID/HPRD) [PMID 12556497, 12901858, 20194509, 24394665]; MAP3K7 (IntAct/BioGRID/HPRD) [PMID 15764709, 20194509, 25241761]; MAPK12 (BioGRID) [PMID 33961781]; MDM2 (BioGRID) [PMID 24926618]; MYB (IntAct/BioGRID/HPRD) [PMID 15082531, 16055500]; MYBL1 (BioGRID) [PMID 16055500]; MYBL2 (BioGRID) [PMID 16055500]; NDOR1 (IntAct/BioGRID) [PMID 32296183]; NOTCH1 (BioGRID) [PMID 20118921]; OBI1 (IntAct/BioGRID) [PMID 23602568]; PASK (IntAct/BioGRID) [PMID 23602568]; PKM (IntAct/BioGRID) [PMID 23602568, 24606918]; QRICH1 (IntAct/BioGRID) [PMID 25416956]; RANBP2 (IntAct/BioGRID) [PMID 23602568]; RANGAP1 (IntAct/BioGRID) [PMID 23602568]; RCHY1 (IntAct/BioGRID) [PMID 21988832]; RNF4 (BioGRID) [PMID 29180619].
NLK interacts with SDR16C5 (IntAct/BioGRID) [PMID 21988832]; SERINC3 (HPRD) [PMID 18765672]; SHANK2 (IntAct/BioGRID) [PMID 23602568, 33961781]; SKI (IntAct/BioGRID) [PMID 23602568]; SKP2 (BioGRID/HPRD) [PMID 18765672]; SMAD4 (IntAct/BioGRID) [PMID 21988832, 23602568]; STAT3 (IntAct/HPRD) [PMID 15764709]; STAT5A (BioGRID) [PMID 24394665]; TAB2 (BioGRID) [PMID 20194509]; TCF7L2 (BioGRID) [PMID 12556497]; TFDP1 (IntAct) [PMID 22773187]; TLE3 (IntAct/BioGRID) [PMID 23602568]; TNKS1BP1 (IntAct/BioGRID) [PMID 23602568]; TP53 (BioGRID) [PMID 24926618]; TRPS1 (IntAct/BioGRID) [PMID 23602568, 33961781]; UBAP2L (IntAct/BioGRID) [PMID 23602568]; USP4 (BioGRID) [PMID 20141612]; WDCP (IntAct/BioGRID) [PMID 23602568, 33961781]; ZHX3 (IntAct/BioGRID) [PMID 21516116, 25416956, 32296183].
NLK is in a complex with MAP3K7 (CORUM) [PMID 15764709]; STAT3 (CORUM) [PMID 15764709].